SQUALAMINE
Homo sapiens, DGIdb

Targets (4):
- CDH17 (cadherin 17): NCI
- FGF2 (fibroblast growth factor 2): TTD
- PDGFA (platelet derived growth factor subunit A): TTD
- VEGFA (vascular endothelial growth factor A): TTD
